# PIP2(16:0/22:5(7Z,10Z,13Z,16Z,19Z))

Organism: Homo sapiens
Source: Harmonizome dataset HMDB Metabolites of Enzymes
Set type: metabolite
Association: protein-metabolite associations by manual literature curation
Measurement: association by literature curation

Genes (80):
ACAP1 ASAP1 ATP10A ATP10B ATP10D ATP11A ATP11B ATP11C ATP8A1 ATP8A2 ATP8B1 ATP8B2 ATP8B3 ATP8B4 ATP9A CAVIN2 INPP5D INPPL1 PIGA PIGB PIGC PIGF PIGG PIGH PIGL
PIGM PIGN PIGO PIGQ PIGS PIGT PIGU PIGV PIGW PIGX PIGY PIGZ PIK3C3 PIK3CA PIK3CB PIK3CD PIK3CG PIP4P1 PIP4P2 PISD PITPNA PITPNB PITPNC1 PITPNM1 PITPNM2
PITPNM3 PLA1A PLCB1 PLCB2 PLCB3 PLCB4 PLCD1 PLCD3 PLCD4 PLCE1 PLCG1 PLCG2 PLCH1 PLCH2 PLCXD1 PLCXD2 PLCXD3 PLCZ1 PLEKHA8 PLSCR1 PLSCR2 PLSCR3 PLSCR4 PLSCR5 PLTP
PREX1 PTDSS1 PTDSS2 PTEN TPTE2

Link: http://www.hmdb.ca/metabolites/HMDB10050
